# Breast_Wonsey05_27genes

Organism: Homo sapiens
Source: GeneSigDB
Tissue: Breast
Study organism: Human
Platform: affy_U133A
Source paper: PMID 15958562, Table11

Table 1. Microarray analysis of BT-20 cells transfected with FoxM1 siRNA

Genes (27):
NEK2, PTPRG, CDKN3, GNPDA1, KAZN, TOE1, KIF20A, CXCL8, FOXM1, CENPA, QTMAN, MMD, ARID4A, HMGN4, CCNA2, SERPINE1, DAPK3, ZNF302, CYP1A1, BICD2, RHOD, EREG, CDC25B, KDELR2, HSD17B11,
CIAO1, DR1
